# double-stranded DNA endonuclease activity

Organism: Drosophila melanogaster
Source: Gene Ontology annotations
Aspect: molecular function
Evidence codes: IDA direct assay; ISS sequence or structural similarity

Catalysis of the hydrolysis of ester linkages within a double-stranded DNA molecule by creating internal breaks.

Genes annotated directly (1):
- EndoG (Endonuclease G): enables, IDA PMID:19129189

Genes annotated directly: enables, ISS (12):
- CG14118 (uncharacterized protein)
- CG3819 (uncharacterized protein)
- CG12917 (uncharacterized protein)
- Sid (Stress induced DNase)
- Tengl3 (Testis EndoG-Like 3)
- Tengl1 (Testis EndoG-Like 1)
- CG6839 (uncharacterized protein)
- CG14062 (uncharacterized protein)
- Tengl4 (Testis EndoG-Like 4)
- Tengl2 (Testis EndoG-Like 2)
- CG33346 (uncharacterized protein)
- CG14120 (uncharacterized protein)

Identifier: GO:1990238
Synonyms: double-stranded DNA endodeoxyribonuclease activity
Parent terms: is a DNA endonuclease activity; is a hydrolase activity, acting on ester bonds
